# Pericyte, Brain

Organism: Mus musculus
Source: CellMarker 2.0
Tissue: Brain
Condition: normal

Marker genes (20):
- Abcc9 (ATP-binding cassette, sub-family C member 9): experiment (PMID 16807374, 31411560, 35452595)
- Anpep (alanyl aminopeptidase, membrane): experiment (PMID 35452595)
- Cald1 (caldesmon 1): experiment (PMID 33854507)
- Cd248 (CD248 antigen, endosialin): experiment (PMID 35452595)
- Cspg4 (chondroitin sulfate proteoglycan 4): experiment (PMID 35452595)
- Des (desmin): experiment (PMID 35452595)
- Dlk1 (delta like non-canonical Notch ligand 1): experiment (PMID 16807374)
- Higd1b (HIG1 domain family, member 1B): experiment (PMID 35452595)
- Kcnj8 (potassium inwardly-rectifying channel, subfamily J, member 8): experiment (PMID 16807374, 31411560, 35452595)
- Mcam (melanoma cell adhesion molecule): reported as CD146; experiment (PMID 24510880)
- Notch3 (notch 3): experiment (PMID 33854507, 35452595)
- PDGFR-beta: experiment (PMID 24510880, 25788671, 26891660)
- Pdgfrb (platelet derived growth factor receptor, beta polypeptide): experiment (PMID 31411560, 35452595)
- PDGFRβ: experiment (PMID 31727112)
- PDGRFB: experiment (PMID 32295886)
- Rgs5 (regulator of G-protein signaling 5): experiment (PMID 32295886)
- Snap25 (synaptosomal-associated protein 25): experiment (PMID 33854507)
- Vcan (versican): reported as NG2; experiment (PMID 24510880, 35452595)
- Vtn (vitronectin): experiment (PMID 33854507, 35452595)
- Zic1 (zinc finger protein of the cerebellum 1): experiment (PMID 34459315)

Cell Ontology: CL:0000669
Papers: Transcription profiling of platelet-derived growth factor-B-deficient mouse embryos identifies RGS5 as a novel marker for pericytes and vascular smooth muscle cells. The American journal of pathology 2003 (PMID 12598306) | Regulator of G-protein signaling-5 induction in pericytes coincides with active vessel remodeling during neovascularization. Blood 2004 (PMID 15459006) | Microarray analysis of blood microvessels from PDGF-B and PDGF-Rbeta mutant mice identifies novel markers for brain pericytes. FASEB journal : official publication of the Federation of American Societies for 2006 (PMID 16807374) | Generation and characterization of rgs5 mutant mice. Molecular and cellular biology 2008 (PMID 18212066) | Isolation and culture of primary pericytes from mouse brain. Methods in molecular biology (Clifton, N.J.) 2014 (PMID 24510880) | Regional and stage-specific effects of prospectively purified vascular cells on the adult V-SVZ neural stem cell lineage. The Journal of neuroscience : the official journal of the Society for 2015 (PMID 25788671) | Platelet-derived Growth Factor Receptor-beta is Differentially Regulated in Primary Mouse Pericytes and Brain Slices. Current neurovascular research 2016 (PMID 26891660) | Molecular and anatomical organization of the dorsal raphe nucleus. eLife 2019 (PMID 31411560)
